telomerase catalytic core complex
Canis lupus familiaris, Gene Ontology annotations

The minimal catalytic core of telomerase is a ribonucleoprotein complex composed of a catalytic reverse transcriptase subunit and an RNA subunit that provides the template for telomeric DNA addition.

Identifier: GO:0000333
Parent terms: is a telomerase holoenzyme complex; is a transferase complex, transferring phosphorus-containing groups
Aspect: cellular component
Evidence codes: IBA biological aspect of ancestor; IEA electronic annotation

Genes annotated directly (1):
- TERT (telomerase reverse transcriptase): part of, IBA; IEA

Complexes and other annotated entities (1):
- familiaris (dog) lncRNA (ENSCAFG00040010565.1): part of, IEA
